Oestrogen deficiency
Homo sapiens, DisGeNET, all sources

UMLS: C0853662
Class: Disease or Syndrome

Score 0.3 or more (1):
- CYP19A1 (cytochrome P450 family 19 subfamily A member 1)

Score 0.1 to 0.3 (1):
- TNF (tumor necrosis factor)

Score below 0.1, mostly text-mined (83):
ESR1 IL6 SOST TNFRSF11B SHOX IL17A RBBP4 TNFSF11 BMP2 CAT IL1B IL10 LEP MT-CO2 PTPA PTGS2 CCL2 NLRP3 MTCO2P12 ADM AGT ANGPT2 APOE FAS FASLG
BMI1 BRCA1 RUNX2 CD74 CREB1 CSF1 CYP11A1 DMD DPP4 DYRK1A FOXO1 FSHR GJA1 GPER1 GRN HIF1A HSPA4 IFNG IGF1 IL1A IL2 IL11 MYC NPY SERPINE1
PLCG2 PPP2CA PTH RB1 SLC2A1 TERT TJP1 TRAF6 UCN BEST1 TNFRSF25 TNFRSF11A S1PR2 ADIPOQ DKK1 SATB2 SIRT1 SIRT6 IL23A EGLN1 THNSL2 METTL3 NOD2 MIR146A MIR210
MIR29A MIR320A MIR151A MIR373 TSG1 CRNDE TRAP COMMD3-BMI1
